Disease: CASGID syndrome
Species: Rattus norvegicus
Database: Alliance of Genome Resources disease annotations
Description: A syndrome characterized by an elevated glutamate to glutamine ratio and impaired intellectual development with the variable features of infantile cataract, skin abnormalities, seizures, and progressive spastic quadriplegia that has material basis in heterozygous mutation in the GLS gene, which encodes glutaminase, on chromosome 2q32.
Identifier: DOID:0061156
Synonyms: CASGID; infantile cataract, skin abnormalities, glutamate excess, and impaired intellectual development
Parent terms: is a autosomal dominant disease; is a intellectual disability; is a syndrome; is a cataract; is a Skin Abnormalities; is a amino acid metabolic disorder
Evidence codes: IEA electronic annotation

Associated genes (1):
- Gls (glutaminase): implicated via orthology, IEA based on GLS (Hsa)
